phosphoacetylglucosamine mutase activity
Candida tropicalis MYA-3404, Gene Ontology annotations

Catalysis of the reaction: N-acetyl-alpha-D-glucosamine 1-phosphate = N-acetyl-D-glucosamine 6-phosphate.

Identifier: GO:0004610
Parent terms: is a intramolecular phosphotransferase activity
Aspect: molecular function
Evidence codes: IEA electronic annotation

Genes annotated directly (1):
- AGM1 (phosphoacetylglucosamine mutase): enables, IEA
